microRNA set: phagocytosis, recognition (GO:0006910)
Species: Homo sapiens
Database: miEAA, GO Annotations indirect mature

microRNAs (71):
hsa-let-7a-5p, hsa-let-7b-5p, hsa-let-7c-5p, hsa-let-7d-5p, hsa-let-7e-5p, hsa-let-7f-5p, hsa-let-7g-5p, hsa-let-7i-5p, hsa-miR-1253, hsa-miR-1273h-5p, hsa-miR-1303, hsa-miR-1305, hsa-miR-148a-3p, hsa-miR-148b-3p, hsa-miR-149-3p, hsa-miR-152-3p, hsa-miR-24-3p, hsa-miR-26b-5p, hsa-miR-29b-2-5p, hsa-miR-302c-3p, hsa-miR-30a-3p, hsa-miR-30b-3p, hsa-miR-30c-1-3p, hsa-miR-30c-2-3p, hsa-miR-30d-3p,
hsa-miR-30e-3p, hsa-miR-3140-3p, hsa-miR-335-3p, hsa-miR-34a-5p, hsa-miR-3614-5p, hsa-miR-3689a-3p, hsa-miR-3689b-3p, hsa-miR-3689c, hsa-miR-377-5p, hsa-miR-383-3p, hsa-miR-3927-3p, hsa-miR-4276, hsa-miR-4284, hsa-miR-4458, hsa-miR-4500, hsa-miR-4502, hsa-miR-4517, hsa-miR-4537, hsa-miR-4650-3p, hsa-miR-4728-5p, hsa-miR-4746-3p, hsa-miR-4768-5p, hsa-miR-4777-3p, hsa-miR-4999-3p, hsa-miR-520f-3p,
hsa-miR-5693, hsa-miR-6086, hsa-miR-6499-3p, hsa-miR-6770-5p, hsa-miR-6779-5p, hsa-miR-6780a-5p, hsa-miR-6785-5p, hsa-miR-6788-5p, hsa-miR-6799-5p, hsa-miR-6809-3p, hsa-miR-6831-5p, hsa-miR-6833-3p, hsa-miR-6866-5p, hsa-miR-6883-5p, hsa-miR-7-5p, hsa-miR-7106-5p, hsa-miR-7977, hsa-miR-877-5p, hsa-miR-887-5p, hsa-miR-9-5p, hsa-miR-98-5p
